isthmic alar plate
Mus musculus, Enrichr library Allen Brain Atlas

Set type: genes expressed above or below the brain average in a brain structure
Resource: http://www.brain-map.org/

Up-regulated or higher (301):
A2m, Abcd3, Ablim1, Acot2, Acsbg1, Adgrg6, Aff1, Alpk2, Als2, Dao, Aph1b, Appl2, Aqp4, Arap1, Arhgap31, Arhgap5, Arhgef26, Arhgef37, Asph, Astn2, Atp2a3, Avpr1a, B3galnt2, B3gnt5, Bcar1,
Boc, Btg1, C19ORF45, C1ORF21, C2ORF54, C3ORF58, Cadm3, Calhm2, Card6, Casq2, Catsper1, Cbll1, Cbln1, Cbln3, Ccdc28b, CCL3L3, Cdc42ep4, Cdh15, Cdkn1b, Ceacam1, Celsr1, Cep120, Cep295nl, Cep72, Cep76,
Chd7, Cherp, Chml, Chn2, CLCA4, Cnksr3, Col18a1, Commd2, Corin, Coro2b, Coxfa4l2, Creg1, Crtam, Cxcr1, Cyth3, Dck, Dgkd, Dipk1c, Dnajc3, Dnali1, Dnm3, Dpf3, Dusp10, Dusp5, Dytn,
Ebf1, Efhb, Elovl2, En2, Eps8l3, Erc1, Exph5, Fam107a, Fam107b, Fam117a, Fam78b, Fem1c, Fgd3, Fgf7, Fnip2, Foxk2, Foxp4, Frem1, G6pdx, Galnt13, Gdf10, Gipc2, Git2, Gli1, Gm2a,
Gna13, Gng13, Gpr180, Gpr37l1, Gpr55, Gpr63, Gprc5c, Gria4, Grid2, Grin2c, Grm1, Grm4, Hbegf, Hcn4, Hepacam, Hes3, Hif3a, Hipk2, Hk2, Homer3, Hopx, Hsd11b1, Htr1b, Hunk, Dap,
Icmt, Il16, Impdh1, Inpp5e, Itga3, Itgb1bp1, Itpripl2, Kcnk1, Kcnn3, Kcnt1, KIAA1377, KIAA2026, Kit, Kitl, Klk4, Krt27, Lcat, Lfng, Lgi4, Lgr4, Lhpp, Lhx1, Lims2, Lin28a, LOC100507656,
Lrch1, Lrig1, Ltbp2, Ly75, Mapkbp1, Max, Mcc, Metrn, Mmp24, Mmp25, Mpeg1, Mpzl1, MRGPRX4, Mrpl9, Mtus1, Mybpc1, Mybpc3, Myorg, Nat8b-ps, Neurod1, Nexn, Nkain4, Nobox, Npas3, Ntn1,
Nwd1, Odf2, Ogg1, Opn3, Or1l8, Pappa2, Paqr6, Pax6, Pax7, Pcbp4, Pcdhga2, Pcdhgc3, Pcgf2, Pcp2, Pcsk6, Pdcl, Pde5a, Pdp2, Pepd, Pex13, Phactr4, Phc2, Pi16, Pigg, Pim1,
Pitpnm1, Pkd2l2, Pkp3, Pla2g2e, Plekhg2, Plxdc1, Pogk, Polr3k, Ppfia1, Ppp6r2, Prag1, Prdm16, Prex2, Prkg1, Prss57, Psd2, Ptch1, Ptpn13, Ptprc, Ptprm, Ptprr, Ptprz1, Rab43, Rcor2, Rdh11,
Reln, Rfx4, Rgl3, Rhod, Rnf19b, Rnh1, Ro60, Rprd1b, Rps6ka1, Rtel1, Rusc1, Sec31b, Selenom, Selenon, Sfxn5, Slc1a6, Slc20a2, Slc22a4, Slc25a18, Slc35c1, Slc35d1, Slc35e4, Slc41a3, Slc4a4, Slc7a7,
Slc9a3, Slc9a5, Smad5, Smarcd2, Sned1, Snrk, Snrnp200, Specc1, Spry3, Srd5a3, St3gal2, Stap2, Stk17b, Stk36, Strn3, Syne1, Syne2, Sytl3, Tacr2, Taf9b, Tatdn3, Tbx3, Tex261, Tfcp2l1, Them4,
Timp4, Tjp2, Tmem179b, Tmem204, Tmem41a, Tmem47, Tnc, Treml1, Trpc3, Tspan15, Tst, Ttll5, Tut4, Uap1l1, Ubn2, Vim, Wfdc5, Wiz, Wnt3, Zbtb46, Zfp687, Zic1, Zic2, Zkscan14, ZNF780B,
ZNF799

Down-regulated or lower (300):
Terf1, Rps28, Frat1, Rpl23, C5ORF42, Pla2g6, Memo1, Fbxo45, Trex1, Evc, C15ORF57, Ube2o, Bscl2, Rad54l, Vsnl1, Akt1, Tbc1d14, C10ORF35, Ppp1r12a, Rab9, Slc25a11, Gga2, Psmd3, Lancl2, Ddi2,
Arhgef1, Mycbp2, Mns1, Rps15, Lta4h, Rps7, Prickle2, Rhob, Bin1, Tro, Snapc1, Coro1c, Erh, KIAA0895, Pak3, Kdm4b, Atl1, Ppp2r1a, Lmbrd1, Dnajc13, Csmd3, Tipin, Lingo1, Cyp51, Arid3b,
Prkar1b, Zfp410, Cspg5, Arhgdia, N4bp2l1, Gnb2, N4bp2l2, Ap2s1, Pafah1b2, Pfdn2, Rps23, Rab27b, Rps19, Nipal3, Cntnap2, Vps37c, Rbm6, Aspdh, Imp3, Enox1, Gabrb3, Lrp3, Uchl1, Anapc4, Gclc,
Sart3, Keap1, Ralyl, Bag2, Dnajb12, Pllp, Chrm3, Nsun2, Tfpt, Cdh8, Aplp1, Pcgf6, Bhlhb9, Mest, Dhx30, Matk, Lime1, Tcaf1, Rrp7a, Nme3, Nxf1, Sgsm1, Txndc5, Vgf, Slc1a1,
Trpc4ap, C5ORF30, Smurf1, S100pbp, Arr3, Ccdc81, Rpl8, Fbrs, Mllt11, Tor1aip1, Gtf3c5, Crtac1, Dbnl, Scoc, Eif3c, Cd1d1, Gabarapl1, G3bp2, Brd8, Insyn2a, Ankrd10, Tcea2, Gabrb1, Myh11, Pld3,
Cstf2, Homer2, Fam171b, Epm2aip1, Carm1, Ssh3, Mmachc, Cox7a2, Evi2b, Actl6b, Nol3, Ssbp4, Gabra3, Kcnt2, Tmem179, Slc22a17, Cacna1h, Evl, Ddhd1, Arf5, Dynll1, Add1, Pcsk1n, Gnpat, Dus1l,
Nol12, Fam98c, Hk1, Stmn1, Rpl27a, Tceal6, Wdr1, Csnk1e, C21ORF59, Cacnb1, Scarb2, Rtn3, Btrc, Rsrc1, Fbxw2, Ube2v1, Gng2, Ralbp1, Stxbp6, Pcyox1, Wdr74, Dync1li1, Syn1, Phka2, Hook2,
Dusp26, Hsp90ab1, Adck5, Amotl1, Enah, Tsc22d1, Tubb2a, Myh4, Cnot10, Xpo7, Trappc6b, Clta, Tsen34, Hsd17b13, Mybbp1a, Ak5, Lrrc45, Tor1aip2, Psma7, Erbb4, Dnajc8, Hs6st3, Arpc1a, Abhd14b, Get3,
Nop56, Kif1a, Nudc, Ppfia3, Hnrnpd, Atp11b, Rpl5, Erlin1, Thap4, Necab2, Eipr1, Heatr1, Dync1h1, Bnip3, Eif3i, Ftsj3, Ankrd46, Exosc2, Tmem175, Fto, Eif2ak1, Slc25a12, Arfip2, Sntg1, Bcl2l2,
Exosc7, Ap2m1, Sec61a2, Mtmr6, Cmas, F8, Cog2, Dap3, Marcksl1, Rexo2, Gpc1, Pfkl, Thoc3, Amfr, Tuba1b, Vps28, Cox7a2l, Rps16, Nsfl1c, Rimbp2, Mapk9, Ezh1, Agpat4, Naca, Myl6,
Hdac3, Wdr47, Ndufb9, Ppp1r9a, Klhl21, Ywhab, Klhdc8a, Kars1, Rabepk, Comt, Shoc2, Uqcrc1, Fuca2, Pfn2, Chga, Rgs4, Ntpcr, Eeig1, Tfcp2, Swi5, Rps6ka4, Ylpm1, Drc3, Akap11, Klhl5,
Aurka, Atp8b2, Ppia, Sumo1, Ddx39a, Hectd2, Dnajc21, Htr2a, Tubg2, Il18bp, Asphd2, Ankrd11, Ttc3, Bend5, Mtif2, Fabp5, Rpl6, Syngr3, Entpd1, Prelid1, Pdlim7, Kcnv2, Ripply3, Skp1, Gmfb
